# granulocyte macrophage colony-stimulating factor production

Organism: Homo sapiens
Source: miEAA, miRPathDB GO Biological process mature

microRNAs (1):
hsa-miR-130a-3p
